nucleoside monophosphate kinase activity
Mus musculus, Gene Ontology annotations

Catalysis of the reaction: a ribonucleoside 5'-phosphate + ATP = a ribonucleoside 5'-diphosphate + ADP.

Identifier: GO:0050145
Synonyms: nucleoside-phosphate kinase activity
Parent terms: is a phosphotransferase activity, phosphate group as acceptor; is a nucleobase-containing compound kinase activity
Child terms with annotated genes: AMP kinase activity (10); GMP kinase activity (3); UMP kinase activity (3); CMP kinase activity (6)
Aspect: molecular function
Evidence codes: IEA electronic annotation; ISO sequence orthology; ISS sequence or structural similarity

Genes annotated directly (5):
- Ak4 (adenylate kinase 4): enables, IEA; ISS; ISO
- Ak1 (adenylate kinase 1): enables, IEA; ISS; ISO
- Cmpk1 (cytidine/uridine monophosphate kinase 1): enables, IEA; ISO
- Ak9 (adenylate kinase 9): enables, IEA; ISS; ISO
- Cmpk2 (cytidine/uridine monophosphate kinase 2): enables, IEA

Further genes annotated to more specific terms (10):
- Ak2 (adenylate kinase 2)
- Ak7 (adenylate kinase 7)
- Gm17949 (predicted gene, 17949)
- Pals2 (protein associated with LIN7 2, MAGUK family member)
- Ak3 (adenylate kinase 3)
- Ak8 (adenylate kinase 8)
- Ak5 (adenylate kinase 5)
- Guk1 (guanylate kinase 1)
- Ak6 (adenylate kinase 6)
- Pals1 (protein associated with LIN7 1, MAGUK family member)
